Organism: Homo sapiens
Source: ChEA3 tissue library, other lower GI
Content: genes co-expressed with the factor in samples of this tissue

Co-expressed genes (300):
BLTP3B, MKLN1, MED13, CLOCK, CHD1, ARL5A, FBXL4, UBR3, RC3H1, SNX13, ZNF148, UBR1, PIK3CA, RLIM, ACAP2, LTN1, VCPIP1, ATP7A, PIK3C2A, RICTOR, RB1CC1, SMCHD1, FNIP1, LNPEP, LATS1,
TRIP11, LIN7C, SCYL2, PHC3, ATP11C, ZNF644, TRPM7, IPO11, SLC35F5, LIN54, BRWD3, MAP3K2, DMXL1, PDS5A, FBXO30, CDK17, OTULIN, WASHC4, NHLRC2, USP45, STRN, XPO4, DIS3, MARCHF7, ZFX,
TENT2, ZNF484, STAG2, CAPN7, RBM27, RAB3GAP2, DCUN1D1, ARHGAP5, CEP120, ABHD13, EPC2, AFF4, TRAPPC8, ZBTB41, WDR36, JAK2, ZNF654, ARHGAP12, SCFD1, TBC1D23, UBE3A, ZBTB11, ITCH, ERBIN, DENND4A,
MRPS30, TMEM106B, SLC30A7, BRAF, SOS2, TRAPPC11, RHOT1, ZDHHC21, PPIP5K2, PHF20L1, FER, MAP3K7, AKAP11, ZBTB44, FGD6, RNF169, USP15, VPS54, STAG1, UBA6, CSNK1G3, TRIM33, ATAD2B, RASA1, FOXN2,
PLEKHA8, MORC3, SBNO1, BRWD1, PTAR1, RAPGEF6, HCFC2, OSBPL8, PTPN4, NCBP1, SPAST, ATE1, RNF138, NEK7, SP3, RELCH, RANBP2, ARID2, CNOT6L, CDC73, DENND4C, RAB22A, AHCTF1, CRYBG3, MTMR6,
ZNF12, TBCEL, PRKCI, MARCHF1, USP38, ZNF780B, CHML, GNA13, WAPL, MON2, TBL1XR1, MINDY3, AQR, C9orf72, ARFGEF1, ZNF81, SKIC3, PPM1A, NPAT, ZZZ3, OPA1, SEC24B, SOS1, SMAD4, TASOR,
NEDD1, SAMD8, ZYG11B, ERCC6, EVI5, YOD1, MIB1, USP37, NCKAP1, CCSER2, ZBED6, SNX14, ZNF451, HYCC1, TPP2, DICER1, BMPR2, WWP1, UBE4A, BROX, RO60, PPP6R3, ZC3H12C, FHIP2A, SHOC2,
FEM1B, KLHL28, MSL2, ZNF17, MED23, ARL5B, ATP11B, CACUL1, MANEA, ZNF782, HNRNPLL, ZNF441, ZNF518B, ATF2, ICE1, PJA2, SENP6, MALT1, BRD10, PTBP3, KPNA4, CTBS, LRRC40, NIPBL, SLC35A5,
DPP8, ZNF207, TOGARAM1, CUL3, SETX, LNPK, DNAJB14, TBC1D12, ATXN7, HACE1, RFX7, RALGAPA1, TNKS2, CHM, NMD3, TOPBP1, ZMYM2, KLHL11, CCNT1, KLHL24, DLG1, DYRK1A, DOP1A, ATG2B, PIK3C3,
SKIL, YES1, IBTK, TMED8, TRIM23, RAP2A, DZIP3, NUP58, RGPD8, ZBTB37, GPR180, PCNX4, CACNA2D1, KLHL15, RIF1, WDR41, RC3H2, USP33, SMARCAD1, TNPO1, ZDBF2, PIAS2, ZNF780A, CHUK, BTBD1,
SAMTOR, EIF2AK2, PRMT3, CAMSAP2, NAA25, RLF, NUFIP2, PKN2, FBXO3, TBK1, MAP4K3, G3BP1, HECTD1, MBNL1, EDEM3, LMBRD2, NF1, CRBN, YTHDC2, MEX3C, GNPDA2, LEMD3, ARMC8, ZBTB24, ROCK2,
UBR2, FBXL3, DCLRE1A, KIF5B, TAS2R14, CD47, RABEP1, GUF1, RNGTT, AGPS, MAPK8, ANKIB1, FRS2, CUL2, TMEM33, QSER1, CAND1, TMEM168, EXOC5, RB1, HBS1L, SMAD5, KTN1, FASTKD2, TRIP12

Transcription factor: ZNF800 (zinc finger protein 800)
